Organism: Homo sapiens
Source: DGIdb

Targets (6):
- HSP90AA1 (heat shock protein 90 alpha family class A member 1): DTC
- HPGD (15-hydroxyprostaglandin dehydrogenase): DTC
- AR (androgen receptor): DTC
- NFE2L2 (NFE2 like bZIP transcription factor 2): DTC
- SMAD3 (SMAD family member 3): DTC
- RXRA (retinoid X receptor alpha): DTC

Compound: TRICLOSAN
